Ptdss1
Mus musculus, miEAA, miRTarBase mature

microRNAs (12):
mmu-miR-1b-5p, mmu-miR-297b-3p, mmu-miR-466a-3p, mmu-miR-466b-3p, mmu-miR-466c-3p, mmu-miR-466d-3p, mmu-miR-466e-3p, mmu-miR-466m-3p, mmu-miR-466o-3p, mmu-miR-466p-3p, mmu-miR-467g, mmu-miR-687
